Organism: Saccharomyces cerevisiae S288C
Source: Saccharomyces Genome Database phenotype annotations

Genes whose perturbation gives this phenotype (1):
- PRE1 (proteasome core particle subunit beta 4): unspecified, classical genetics, increased expression of RNR3 mRNA (and RNR2) in mutant cells relative to wt cells treated with 4-NQO PMID:36983519

Phenotype: RNA accumulation: increased (4-nitroquinoline N-oxide)
Parent terms: is a RNA accumulation: increased
